Organism: Rattus norvegicus
Source: miEAA, miRWalk GO mature

microRNAs (4):
rno-miR-200a-3p, rno-miR-429, rno-miR-200c-3p, rno-miR-200b-3p

microRNA set: GO0033081 regulation of t cell differentiation in thymus
